Organism: Homo sapiens
Source: Harmonizome dataset DisGeNET Gene-Disease Associations
Set type: disease
Association: gene-disease associations curated from genetic association studies
Measurement: genetic association by data aggregation from genome-wide association and other genetic association studies

Genes (8):
TSC2, TSC1, SLC25A24, COL5A2, PTEN, COL5A1, COL1A1, IFNG

Gene list: Shagreen Patch
A plaque representing a connective-tissue nevus. Connective tissue naevi are uncommon skin lesions that occur when the deeper layers of the skin do not develop correctly or the components of these layers occur in the wrong proportion. Shagreen patches are oval-shaped and nevoid, skin-colored or occasionally pigmented, smooth or crinkled, The word shagreen refers to a type of roughened untanned leather. (Human Phenotype Ontology, HP_0009721)
Link: https://www.disgenet.org/browser/0/1/0/C0432363
